# TG(15:0/20:1(11Z)/20:4(8Z,11Z,14Z,17Z))

Organism: Homo sapiens
Source: Harmonizome dataset HMDB Metabolites of Enzymes
Set type: metabolite
Association: protein-metabolite associations by manual literature curation
Measurement: association by literature curation

Genes (34):
APOA1 APOA4 APOA5 APOB APOC3 APOE CD36 CEL CES1 CETP CPT1A CPT1B CPT2 DGAT1 DGAT2 LIPA LIPC LIPE LIPF LIPG LPL MGLL MOGAT1 MOGAT2 MOGAT3
MTTP P4HB PLB1 PNLIP PNLIPRP1 PNLIPRP2 PNPLA3 PNPLA4 SLC27A1

Link: http://www.hmdb.ca/metabolites/HMDB43303
